Phenotype: dysosmia
Species: Mus musculus
Database: Mouse Genome Informatics, Mammalian Phenotype annotations of single-gene genotypes
Description: any qualitative alteration or distortion of the perception of smell; qualitative alterations differ from quantitative alterations, which include anosmia and hyposmia
Identifier: MP:0030988
Parent terms: is a abnormal olfaction

Genes whose perturbation gives this phenotype (1):
- Cetn2 (centrin 2): Cetn2<tm1.1Wbae>/Y PMID:24790208
